t47d
Homo sapiens, Harmonizome dataset GeneRIF Biological Term Annotations

Set type: biological term
Association: gene-biological term associations from literature-supported statements describing functions of genes
Measurement: association by literature curation

Genes (32):
BCL2, CASP8, CUL5, CYP1A1, CYP1B1, EGFR, ESR1, ESR2, GATA3, HLA-G, HSD17B1, IGF2BP1, KLK10, KLK11, KLK3, LEPR, LGALS3BP, MUC1, OSM, PGR, PIP, PRLR, PTAFR, RHOBTB2, SLC5A6,
SRC, STAT6, TGFB1, TIMP1, TNF, TP53, VIPR1
